# PKIB

Organism: Homo sapiens
Source: Harmonizome dataset Pathway Commons Protein-Protein Interactions
Set type: interacting protein
Association: protein-protein associations from low-throughput or high-throughput protein-protein interaction data
Measurement: association by data aggregation

protein kinase (cAMP-dependent, catalytic) inhibitor beta. This gene encodes a member of the cAMP-dependent protein kinase inhibitor family. The encoded protein may play a role in the protein kinase A (PKA) pathway by interacting with the catalytic subunit of PKA, and overexpression of this gene may play a role in prostate cancer. Alternatively spliced transcript variants encoding multiple isoforms have been observed for this gene. [provided by RefSeq, Jul 2012] (NCBI Entrez Gene Database, 5570)

Genes (8):
PRKACB, NRF1, LY6D, DYNLL1, UBC, E2F3, PIN1, E2F1

Link: http://www.ncbi.nlm.nih.gov/gene/5570
